microRNA set: negative regulation of T cell mediated immune response to tumor cell (GO:0002841)
Species: Mus musculus
Database: miEAA, GO Annotations indirect mature

microRNAs (2):
mmu-miR-124-3p, mmu-miR-375-3p
